regulation of neurotransmitter receptor transport, endosome to postsynaptic membrane
Caenorhabditis elegans, Gene Ontology annotations

Any process that modulates the frequency, rate or extent of the directed movement of neurotransmitter receptor from the postsynaptic endosome to the postsynaptic membrane in transport vesicles.

Identifier: GO:0099152
Parent terms: is a regulation of biological quality; is a regulation of protein localization to synapse; is a regulation of receptor localization to synapse; is a regulation of endosome to plasma membrane protein transport
Regulates: regulates neurotransmitter receptor transport, endosome to postsynaptic membrane
Aspect: biological process
Evidence codes: IBA biological aspect of ancestor

Genes annotated directly (1):
- F41H10.4 (GRIP domain-containing protein): involved in, IBA
